Gene list: PMC9538974-JCB 202111137 TableS3.xlsx-AD16 EX527 Down Genes GO BP-Unnamed 114
Species: Homo sapiens
Database: Enrichr library Rummagene signatures
Study: PMC9538974
Set type: gene sets mined from supplementary tables of open-access papers
Resource: https://rummagene.com/

Labelled down (13):
- TRIB1 (tribbles pseudokinase 1)
- BOC (BOC cell adhesion associated, oncogene regulated)
- CDKN2A (cyclin dependent kinase inhibitor 2A)
- NLGN4X (neuroligin 4 X-linked)
- ITIH5 (inter-alpha-trypsin inhibitor heavy chain 5)
- GPRASP1 (G protein-coupled receptor associated sorting protein 1)
- B3GALNT1 (beta-1,3-N-acetylgalactosaminyltransferase 1 (Globoside blood group))
- CHRDL1 (chordin like 1)
- CERCAM (cerebral endothelial cell adhesion molecule)
- SDHAF3 (succinate dehydrogenase complex assembly factor 3)
- NLGN4Y (neuroligin 4 Y-linked)
- GABARAPL2 (GABA type A receptor associated protein like 2)
- NRCAM (neuronal cell adhesion molecule)
